condensed nuclear chromosome outer kinetochore
Homo sapiens, Harmonizome dataset COMPARTMENTS Text-mining Protein Localization Evidence Scores

The region of a condensed nuclear chromosome kinetochore most external to centromeric DNA; this outer region mediates kinetochore-microtubule interactions. (Gene Ontology, GO_0000942)

Set type: cellular component
Association: protein-cellular component associations from automated text-mining of biomedical literature
Measurement: association by text-mining

Genes (12):
- BCAS2 (BCAS2 pre-mRNA processing factor)
- SKA3 (spindle and kinetochore associated complex subunit 3)
- SKA1 (spindle and kinetochore associated complex subunit 1)
- NUFIP1 (nuclear FMR1 interacting protein 1)
- SKA2 (spindle and kinetochore associated complex subunit 2)
- AURKB (aurora kinase B)
- KNL1 (kinetochore scaffold 1)
- CKAP5 (cytoskeleton associated protein 5)
- APTX (aprataxin)
- PPP1R7 (protein phosphatase 1 regulatory subunit 7)
- NDC80 (NDC80 kinetochore complex component)
- BUB1B (BUB1 mitotic checkpoint serine/threonine kinase B)
